# cfa-miR-133c

Organism: Canis lupus familiaris
Source: miRDB v6.0
Method: targets predicted by MirTarget, scored from 50 to 100; a score above 80 is most likely real

Predicted targets, score 80 to 90 (38):
- AKAP9 (A-kinase anchoring protein 9)
- CHD3 (chromodomain helicase DNA binding protein 3)
- CNKSR4 (CNKSR family member 4)
- CORO1C (coronin 1C)
- CTBP2 (C-terminal binding protein 2)
- DCLRE1A (DNA cross-link repair 1A)
- FASTKD4 (FASTK mitochondrial RNA regulator 4)
- GABPB2 (GA binding protein transcription factor subunit beta 2)
- GPR173 (G protein-coupled receptor 173)
- GRM5 (glutamate metabotropic receptor 5)
- IP6K1 (inositol hexakisphosphate kinase 1)
- KIAA1328 (KIAA1328)
- KLHL17 (kelch like family member 17)
- LHFPL6 (LHFPL tetraspan subfamily member 6)
- LOC478038 (protocadherin gamma-C5)
- MECOM (MDS1 and EVI1 complex locus)
- MYH9 (myosin heavy chain 9)
- PML (PML nuclear body scaffold)
- PRRX1 (paired related homeobox 1)
- RAP2C (RAP2C, member of RAS oncogene family)
- RCE1 (Ras converting CAAX endopeptidase 1)
- RHOD (ras homolog family member D)
- RTN4RL1 (reticulon 4 receptor like 1)
- SEC61B (SEC61 translocon subunit beta)
- SFMBT2 (Scm like with four mbt domains 2)
- SHMT2 (serine hydroxymethyltransferase 2)
- SLC46A3 (solute carrier family 46 member 3)
- SLC50A1 (solute carrier family 50 member 1)
- SREK1IP1 (SREK1 interacting protein 1)
- STXBP6 (syntaxin binding protein 6)
- SYT5 (synaptotagmin 5)
- THRAP3 (thyroid hormone receptor associated protein 3)
- TMEM167A (transmembrane protein 167A)
- TMOD3 (tropomodulin 3)
- TRIQK (triple QxxK/R motif containing)
- UNC5C (unc-5 netrin receptor C)
- VAPB (VAMP associated protein B and C)
- VAT1 (vesicle amine transport 1)

Predicted targets, score 90 to 100 (16):
TAGLN2, CAMKK2, PRRT2, YTHDF3, CNTNAP1, DLX3, GABARAPL1, CYRIA, POLR3F, CLTC, NFS1, PPP4R3A, YES1, MSN, MAPK10, HCAR2

Transcript models since retired from RefSeq, score 80 or more (102):
XM_005634675 XM_014122843 XM_005634677 XM_005636337 XM_005633380 XM_005620353 XM_014107869 XM_005622870 XM_014112770 XM_005622868 XM_014121106 XM_014111814 XM_014112785 XM_014113560 XM_014107892 XM_014114124 XM_845460 XM_005622862 XM_005638112 XM_014109318 XM_014113564 XM_014113559 XM_014106271 XM_014112502 XM_014115449
XM_005623282 XM_014108886 XM_014112504 XM_014118971 XM_005633077 XM_005622867 XM_005622866 XM_005634676 XM_014107921 XM_005618461 XM_005635722 XM_005618456 XM_014113551 XM_005618885 XM_014113552 XM_005620896 XM_014122747 XM_014113558 XM_014106833 XM_845309 XM_014107129 XM_014106265 XM_014108875 XM_014106834 XM_005622863
XM_014107902 XM_014112708 XM_014113555 XM_014113553 XM_005634674 XM_005620357 XM_014120619 XM_014109390 XM_014113557 XM_005620355 XM_005618460 XM_014108021 XM_005636204 XM_005624443 XM_014106873 XM_014109320 XM_014113561 XM_014106259 XM_005618883 XM_014109319 XM_005622864 XM_005641817 XM_014113549 XM_005633076 XM_014112508
XM_014113562 XM_014108891 XM_014107907 XM_014111815 XM_014108876 XM_014122746 XM_005620354 XM_014112503 XM_005636028 XM_005625536 XM_005622865 XM_014113554 XM_014112506 XM_005620356 XM_014113973 XM_014108890 XM_005618886 XM_005618884 XM_014120928 XM_014112505 XM_014112507 XM_014106257 XM_014113556 XM_014113548 XM_005616176
XM_014118511 XM_005634742
